# cholesterol import

Organism: Mus musculus
Source: Gene Ontology annotations
Aspect: biological process
Evidence codes: IBA biological aspect of ancestor; IDA direct assay; IEA electronic annotation; IMP mutant phenotype; ISO sequence orthology

The directed movement of cholesterol into a cell or organelle.

Genes annotated directly (8):
- Apoa1 (apolipoprotein A-I): involved in, IEA; ISO
- Card6 (caspase recruitment domain family, member 6): acts upstream of or within, IMP PMID:32102753
- Cd36 (CD36 molecule): involved in, IDA (causally upstream of positive regulation of macrophage derived foam cell differentiation) PMID:10772654; IMP PMID:17507371; IEA; ISO
- Ldlr (low density lipoprotein receptor): involved in, IMP PMID:18175806; IEA; ISO
- Npc1l1 (NPC1 like intracellular cholesterol transporter 1): involved in, ISO
- Scarb1 (scavenger receptor class B, member 1): involved in, IDA PMID:14718538; IMP PMID:18175806; IMP (occurs in bone marrow macrophage) PMID:21481393; IBA; 2 more
- Stard4 (StAR related lipid transfer domain containing 4): involved in, IBA; ISO
- Stard5 (StAR related lipid transfer domain containing 5): involved in, IBA; IEA; ISO

Identifier: GO:0070508
Synonyms: cholesterol uptake
Parent terms: is a cholesterol transport
